Organism: Saccharomyces cerevisiae S288C
Source: Alliance of Genome Resources disease annotations
Evidence codes: IEA electronic annotation

Associated genes (1):
- SPT16 (chromatin-remodeling protein SPT16): implicated via orthology, IEA based on SUPT16H (Hsa), dre4 (Dme)

Disease: neurodevelopmental disorder with dysmorphic facies and thin corpus callosum
An autosomal dominant intellectual developmental disorder characterized by global developmental delay, impaired intellectual development with poor or absent speech and language, dysmorphic facial features, and corpus callosum abnormalities that has material basis in heterozygous mutation in the SUPT16H gene on chromosome 14q11.2.
Identifier: DOID:0070469
Synonyms: NEDDFAC; SUPT16H-RELATED CONDITION
Parent terms: is a autosomal dominant intellectual developmental disorder; is a Facies; is a Agenesis of Corpus Callosum
